# MP_ABNORMAL_VESTIBULAR_HAIR_CELL_MORPHOLOGY

Organism: Mus musculus
Source: MSigDB 2026.2.Mm, Mammalian Phenotype Ontology

any structural anomaly of the mechanoreceptor cells in the sensory epithelium of the maculae and cristae of the membranous labyrinth of the internal ear; afferent and efferent nerve fibers of the vestibular nerve end synaptically on them; from the apical end of each cell a bundle of stereocilia and a kinocilium extend into the statoconial membrane of the maculae and the cupula of the cristae

Members (46):
Emx2, Myo3b, Eya1, Clic5, Whrn, Espn, Cib2, Pou4f3, Hes1, Grxcr1, Atf2, Otog, Kcne1, Gfi1, Bdnf, Myo7a, Stk32a, Srrm4, Fgf10, Vangl2, Kcnq1, Hes5, Myo6, Atoh1, Slc26a4,
Ap1g1, Cdh23, Cacng2, Kcnj10, Ankrd6, Cib3, Lama2, Atp2b2, Wfs1, Sox2, Bmp4, Ntrk2, Pcdh15, Ush1g, Itga8, Tmprss3, Hmx3, Ush1c, Kit, Ptprq, Mir96

Exact source: MP:0002623
